Organism: Homo sapiens
Source: Enrichr library Rummagene signatures
Set type: gene sets mined from supplementary tables of open-access papers
Resource: https://rummagene.com/

Labelled down (615):
ABCC3, ACAT2, ACLY, ACTB, ACYP2, ADAM12, ADGRL3, ADI1, AIMP1, AJUBA, ALG8, ALYREF, ANAPC16, ANGEL2, ANK1, ANKLE2, ANLN, ANP32B, APEX1, APOBEC3B, APOBEC3D, APOBEC3F, APOBEC3G, APOBEC3H, ARAF,
ARHGAP11A, ARHGAP31, ARHGEF39, ARL2BP, ARSB, AS3MT, ASPM, ATG4D, ATN1, ATP13A2, ATP5MC2, ATXN10, AURKA, AURKB, AVEN, AXL, B3GLCT, BAG1, BAZ1A, BCL2L1, BDH1, BHLHE40, BID, BIRC5, BMPR1B,
BORA, BRD8, BTBD6, BUB1, BUB1B, C1QBP, CACNA2D1, CALD1, CAPN2, CASP4, CASP5, CATSPER3, CAV1, CCDC18, CCDC43, CCDC59, CCL2, CCNA2, CCNB1, CCNB2, CCND1, CD109, CD34, CD63, CDC20,
CDC25B, CDC25C, CDCA2, CDCA3, CDCA5, CDCA8, CDK1, CDO1, CENPA, CENPE, CENPF, CENPH, CENPL, CENPN, CENPV, CENPW, CEP135, CERS2, CFLAR, CHEK1, CHMP3, CIP2A, CIT, CIZ1, CKAP2,
CKS1B, CLCF1, CLIP1, CMPK1, CNN2, COG1, COIL, COL5A2, COL6A1, COPZ2, CPA6, CRHBP, CRTAP, CRTC3, CSDE1, CSE1L, CSF1, CUL1, CUX1, CXCL14, CYC1, CYP51A1, DCTD, DDRGK1, DDX59,
DDX60, DENND1B, DENND2A, DENND5B, DEPDC1, DHX30, DIAPH3, DLAT, DNAJB12, DNPH1, DRC8, ECPAS, EEF1B2, EFEMP1, EFEMP2, EHD2, EIF2D, EMP3, EOGT, EPC1, EPDR1, EPHA2, EPSTI1, ERAL1, ERMAP,
ESPL1, EVA1A, EXOSC10, EXOSC8, FAABTP, FABP7, FAIM, FAM111A, FAM163A, FAM169A, FANCD2, FANCI, FAR2, FASN, FBXO32, FBXO5, FDPS, FEZF1, FGD1, FHL2, FLII, FOSL1, FOXM1, FSTL1, FXN,
GABPB2, GALNT5, GALNT7, GAS6, GBP1, GBP2, GBP3, GEN1, GLIPR1, GNAS, GOSR1, GOT2, GPATCH4, GPC6, GPI, GPM6A, GRIK4, GTF2I, GTF2IRD2, GTF2IRD2B, GTF3C6, GTSE1, H1-5, H2AC18, H2AC19,
H2AC21, H2AC4, H2AC8, H2AZ1, H2BC11, H2BC13, H3C13, H3C14, H3C15, H4C1, H4C11, H4C12, H4C13, H4C14, H4C15, H4C16, H4C2, H4C3, H4C4, H4C5, H4C6, H4C8, H4C9, HAS2, HDGFL3,
HGSNAT, HIGD2A, HIGD2B, HINT1, HJURP, HMGB2, HMGB3, HMGCS1, HMGN2, HMGXB4, HMMR, HNRNPH1, HNRNPH3, HOMER2, HOXB2, HOXB3, HOXB7, HOXB9, HOXD10, IAH1, IFIH1, IFIT3, IFITM2, IFITM3, IL13RA1,
IL7R, INPPL1, INTU, IRAK1, ITGA3, ITGB4, ITGBL1, IVNS1ABP, JADE2, JPH2, KAT2B, KAT7, KCNIP1, KCNIP3, KCNJ16, KCNMA1, KCNMB2, KEAP1, KIF15, KIF20A, KIF20B, KIF23, KIF2C, KIF4A, KIF4B,
KIFBP, KIFC1, KNL1, KPNA2, LANCL2, LASP1, LCTL, LDLR, LIMA1, LIN9, LMO7, LONRF2, LOXL1, LPAR6, LRP8, LRR1, LRRC2, LRRC41, LSAMP, LSM14A, LYPD1, MACROH2A2, MAN2A2, MANEA, MAP3K20,
MAPKAPK5, MARVELD2, MBNL3, MCPH1, MCRS1, MED24, MEPCE, MEST, MFAP5, MFN2, MICALL1, MID2, MIS18A, MIX23, MKI67, MLLT11, MLST8, MMAB, MPDU1, MRPL15, MRPL9, MRPS15, MRPS7, MSANTD3, MSN,
MSRA, MTA1, MTMR1, MVB12B, MX1, MX2, MXRA7, MYBL1, MYH9, MYO16, MYOF, MZT2A, MZT2B, NAALADL2, NALCN, NAV3, NCAPD2, NCAPG, NCAPG2, NCAPH, NCSTN, NDC80, NDST1, NDUFA6, NDUFA9,
NDUFB2, NDUFS5, NDUFS6, NEIL3, NEK6, NEMP1, NEXN, NFIC, NFIX, NFKB1, NFU1, NIPSNAP2, NMI, NNT, NQO1, NRG1, NRIP1, NSD1, NSDHL, NSMAF, NT5C3B, NTM, NTRK2, NTRK3, NUCKS1,
NUDT3, NUF2, NUP35, NUP88, PAIP1, PARP14, PARVA, PATJ, PATZ1, PBDC1, PBK, PBLD, PCBD1, PCBD2, PCBP2, PCNT, PCYT2, PDCL3, PDE1C, PDIK1L, PGM1, PHF11, PHF19, PHTF1, PKNOX1,
PLBD1, PLEC, PLEKHS1, PLK1, PM20D2, PMF1, PMF1-BGLAP, PMP22, POLQ, POPDC1, POPDC3, PPP1CB, PPP2R3C, PPP4R3A, PPWD1, PQBP1, PRB1, PRB2, PRB3, PRB4, PRC1, PRDM4, PRDX2, PRDX3, PRH1,
PRH2, PRICKLE1, PRMT1, PRR5L, PRRC2A, PRSS12, PSMA7, PSMB8, PSMC3, PSMC6, PSPC1, PSTPIP2, PTGFRN, PTPA, PTPN9, PTPRG, R3HDM2, RAB11B, RAB27B, RAB34, RACGAP1, RAD51AP1, RAN, RASGRP3, RBL1,
RBM3, RBX1, RCAN2, RCC2, RGS7, RHNO1, RHOBTB1, RHOJ, RIPOR2, RNF103-CHMP3, RRM1, RRM2, RSF1, RTP4, RUNX2, RYR2, S100A16, S100A6, SACK1D, SAMD9L, SASS6, SBNO2, SCAF11, SCG2, SCMH1,
SCP2, SCRN1, SDC1, SDC2, SEMA3A, SENP6, SEPHS1, SERAC1, SERPINB8, SET, SETSIP, SFXN5, SGO1, SH3BGRL, SH3D19, SHCBP1, SKA3, SLC16A14, SLC25A24, SLC25A43, SLC27A3, SLC2A1, SLC35D1, SLC38A1, SLC4A1AP,
SLC71A1, SLF2, SLIT3, SMAD3, SMARCB1, SMC4, SMYD2, SNX5, SON, SORBS2, SPAG5, SPAG7, SPATS2L, SPC25, SPDYA, SRI, STK39, STMN1, SUCLG2, SUMO3, SUSD1, SUV39H1, SYDE1, SYNC, TACC3,
TACO1, TAF9B, TAPBP, TAPBPL, TAS2R10, TAS2R13, TBC1D9B, TBX1, TCF25, TDRD3, TFDP1, TFDP3, TGFB2, TIMELESS, TLE5, TMEM126A, TMLHE, TNC, TNFRSF1A, TNS3, TOM1L2, TOMM22, TOP2A, TOR1A, TP53,
TPGS2, TPM1, TPX2, TRA2A, TRAPPC13, TRIM14, TRIOBP, TRIP13, TRMU, TSKU, TSPAN9, TTC27, TTC7B, TTK, TXNDC15, TXNRD2, TYW3, UBA7, UBE2C, UBE2E1, UCKL1, UFC1, UROD, USP13, USP5,
UTRN, VAV2, VCAN, VOPP1, VPS11, VPS35L, WSB2, XAF1, YAP1, YBX3, ZC3H7B, ZFP64, ZFX, ZMYND11, ZNF107, ZNF117, ZNF208, ZNF25, ZNF32, ZNF358, ZNF382, ZNF383, ZNF490, ZNF493, ZNF532,
ZNF595, ZNF600, ZNF708, ZNF716, ZNF718, ZNF726, ZNF728, ZNF729, ZNF732, ZNF76, ZNF880, ZNF90, ZNF91, ZNF99, ZYX

Set: PMC7265429-41419 2020 2586 MOESM11 ESM.xlsx-DMSO-JOC1 DOWN-geneSymbol
Study: PMC7265429
